GO term: fucosidase activity
Species: Bos taurus
Database: Gene Ontology annotations
Description: Catalysis of the hydrolysis of fucosyl compounds, substances containing a group derived from a cyclic form of fucose or a fucose derivative.
Identifier: GO:0015928
Parent terms: is a hydrolase activity, hydrolyzing O-glycosyl compounds
Child terms with annotated genes: alpha-L-fucosidase activity (2)
Aspect: molecular function
Evidence codes: IEA electronic annotation

Genes annotated directly (2):
- FUCA1 (alpha-L-fucosidase 1): enables, IEA
- FUCA2 (alpha-L-fucosidase 2): enables, IEA
